organonitrogen compound metabolic process
Homo sapiens, Harmonizome dataset GO Biological Process Annotations 2015

The chemical reactions and pathways involving organonitrogen compound. (Gene Ontology, GO_1901564)

Link: http://amigo.geneontology.org/amigo/term/GO:1901564
Set type: biological process

Genes (1208):
A3GALT2, A4GALT, AADAT, AANAT, AARS1, AARS2, AASDHPPT, AASS, ABAT, ABCB6, ABCC1, ABCC5, ABCD4, ABCG2, ABHD12, ABHD3, ACACA, ACACB, ACAD8, ACADSB, ACAT1, ACE, ACE2, ACER1, ACER2,
ACER3, ACHE, ACLY, ACMSD, ACOT7, ACP3, ACP5, ACY1, ADA, ADA2, ADAMTS13, ADCY1, ADCY10, ADCY2, ADCY3, ADCY4, ADCY5, ADCY6, ADCY7, ADCY8, ADCY9, ADCYAP1, ADI1, ADK, ADM,
ADORA2A, ADSL, ADSS1, ADSS2, AFMID, AGK, AGMAT, AGRN, AGT, AGTR2, AGXT, AGXT2, AHCY, AHCYL1, AHCYL2, AICDA, AIMP1, AIMP2, AK1, AK2, AK3, AK5, AK9, AKT1, ALAD,
ALAS1, ALAS2, ALDH18A1, ALDH1L1, ALDH1L2, ALDH4A1, ALDH5A1, ALDH6A1, ALDH7A1, ALDOA, ALDOB, ALLC, ALOX12B, ALOXE3, AMBP, AMD1, AMDHD1, AMN, AMPD1, AMPD2, AMPD3, AMT, ANGPT1, ANK1, ANPEP,
AOC1, AOC2, AOC3, AOX1, APEH, APIP, APOA1, APOA2, APOA5, APOBEC1, APOBEC2, APOBEC3C, APOBEC3F, APOBEC3G, APOBEC3H, APRT, AQP1, ARG1, ARG2, ARSA, ARSB, ARSD, ARSF, ARSG, ARSH,
ARSI, ARSJ, ARSK, ARSL, ART4, ARV1, ASAH1, ASAH2, ASL, ASMT, ASNS, ASNSD1, ASPA, ASPDH, ASPG, ASRGL1, ASS1, ATF4, ATG7, ATIC, ATP2B2, ATP5F1A, ATP5F1B, ATP5F1C, ATP5F1D,
ATP5F1E, ATP5IF1, ATP5MC1, ATP5MC2, ATP5MC3, ATP5ME, ATP5MF, ATP5MG, ATP5MGL, ATP5PB, ATP5PD, ATP5PF, ATP5PO, ATP6AP2, ATP6V0A1, ATP6V0A2, ATP6V0A4, ATP6V1A, ATP6V1B1, ATP6V1B2, ATP7A, AUH, AZIN1, AZIN2, B3GALT6,
B3GAT1, B3GAT2, B3GAT3, B3GNT1, B3GNT2, B3GNT3, B3GNT4, B3GNT7, B3GNT8, B4GALNT1, B4GALT1, B4GALT2, B4GALT3, B4GALT4, B4GALT5, B4GALT6, B4GALT7, BAAT, BACE1, BACE2, BAD, BAX, BCAN, BCAT1, BCAT2,
BCHE, BCKDHA, BCKDHB, BCKDK, BDH2, BECN1, BGN, BHMT, BHMT2, BLVRA, BLVRB, BPHL, BPNT1, BPNT2, BTBD9, BTD, CACNA1A, CACNB4, CAD, CALCRL, CARMIL1, CARNS1, CARS1, CARS2, CAT,
CBLIF, CD320, CD44, CDA, CDO1, CDS1, CEBPA, CEMIP, CEPT1, CERK, CERS1, CERS2, CERS3, CERS4, CERS5, CERS6, CERT1, CETP, CGA, CHAT, CHCHD10, CHDH, CHI3L1, CHI3L2, CHIA,
CHID1, CHIT1, CHKA, CHKB, CHP1, CHPF, CHPF2, CHPT1, CHST1, CHST11, CHST12, CHST13, CHST14, CHST15, CHST2, CHST3, CHST5, CHST6, CHST7, CHST9, CHSY1, CHSY3, CKB, CKM, CKMT2,
CLN3, CLN5, CLN6, CLN8, CMA1, CMPK1, CMPK2, CNDP2, COASY, COMT, CORIN, COX10, COX15, CPA3, CPE, CPN1, CPOX, CPQ, CPS1, CREM, CRMP1, CROT, CRTAP, CSAD, CSGALNACT1,
CSGALNACT2, CSNK1G2, CSPG4, CSPG5, CTBS, CTH, CTNS, CTPS1, CTPS2, CTRB2, CTSA, CTSG, CTSH, CTSZ, CUBN, CYB5R4, CYP1A1, CYP1A2, CYP2C9, CYP2D6, CYP3A4, CYP3A5, CYTL1, DALRD3, DAO,
DARS1, DARS2, DBH, DBI, DBT, DCAKD, DCK, DCN, DCT, DCTD, DCXR, DDAH1, DDAH2, DDC, DDO, DEGS1, DEGS2, DERA, DGUOK, DHFR, DHFR2, DHODH, DHPS, DLD, DLST,
DMAC2L, DMD, DMGDH, DNMT3A, DNMT3B, DNPEP, DNPH1, DPEP1, DPYD, DPYS, DPYSL2, DPYSL3, DPYSL4, DPYSL5, DRD1, DRD2, DRD3, DRD4, DSE, DSEL, DTD1, DTD2, DTYMK, DUT, EARS2,
ECE1, ECE2, EEF1E1, EGFLAM, EGLN1, EGLN2, EGLN3, EIF2AK1, EIF2B1, EIF2B2, EIF2B4, ELOVL1, ENOPH1, ENOSF1, ENPEP, ENPP1, ENPP2, ENPP4, ENPP6, ENPP7, ENTPD4, ENTPD5, EPAS1, EPRS1, ERH,
ERO1A, ERO1B, ETHE1, EXT1, EXT2, EXTL1, EXTL2, EXTL3, FA2H, FABP5, FAH, FARS2, FARSA, FARSB, FASN, FDXACB1, FECH, FGF2, FHIT, FIGNL1, FLAD1, FMO1, FMO2, FMOD, FN3K,
FOLH1, FOLR1, FOXC1, FPGS, FSHB, FTCD, FUCA1, FURIN, FXN, G6PC1, G6PD, GAD1, GAD2, GAL3ST1, GAL3ST3, GALC, GALNS, GALNT5, GAMT, GARS1, GART, GATA3, GATB, GATC, GATM,
GBA1, GBA2, GBA3, GCAT, GCDH, GCH1, GCK, GCKR, GCLC, GCLM, GCSH, GDA, GFPT1, GFPT2, GGCT, GGH, GGT1, GGT5, GGT6, GGT7, GGTLC1, GGTLC2, GHR, GLA, GLB1,
GLCE, GLDC, GLO1, GLRX2, GLS, GLS2, GLUD1, GLUD2, GLUL, GLYAT, GLYR1, GM2A, GMPR, GMPR2, GMPS, GNMT, GNS, GOT1, GOT1L1, GOT2, GPAT4, GPC1, GPC2, GPC3, GPC4,
GPC5, GPC6, GPD1, GPD1L, GPHN, GPLD1, GPR37, GPT, GPT2, GPX1, GPX4, GRIN2A, GSR, GSS, GSTA1, GSTA2, GSTA3, GSTA4, GSTA5, GSTK1, GSTM1, GSTM2, GSTM3, GSTM4, GSTM5,
GSTO1, GSTO2, GSTP1, GSTT1, GSTZ1, GUCA2B, GUCY1A1, GUCY1A2, GUCY1B1, GUCY2C, GUCY2D, GUCY2F, GUK1, GUSB, GXYLT1, H6PD, HAAO, HACD2, HAGH, HAL, HARS1, HARS2, HAS1, HAS2, HAS3,
HDC, HEXA, HEXB, HGD, HGF, HGSNAT, HIBADH, HIBCH, HINT1, HLCS, HMBS, HMGCL, HMGCR, HMMR, HMOX1, HMOX2, HNF4A, HOGA1, HPD, HPDL, HPGDS, HPRT1, HPSE, HPSE2, HPX,
HS2ST1, HS3ST1, HS3ST2, HS3ST3A1, HS3ST3B1, HS3ST5, HS6ST1, HS6ST2, HSD17B10, HSPG2, HTR1A, HTR2B, HTR2C, HTRA2, HTT, HYAL1, HYAL2, HYAL3, HYAL4, IARS1, IARS2, IBA57, IDE, IDH1, IDH3B,
IDO1, IDO2, IDS, IDUA, IGF1, IL15, IL1B, IMPDH1, IMPDH2, INMT, INSM1, IREB2, ITGB8, ITIH1, ITIH2, ITIH3, ITIH4, ITIH5, ITIH6, ITPA, IVD, KARS1, KCNAB2, KDSR, KERA,
KIT, KMO, KYAT1, KYAT3, KYNU, LARGE1, LARS1, LARS2, LCAT, LDHB, LDHC, LGSN, LHB, LIPC, LMBRD1, LPCAT1, LPCAT2, LPCAT3, LPCAT4, LPIN1, LPIN2, LPIN3, LRTOMT, LTA4H, LUM,
LY6E, LYG1, LYG2, LYVE1, MACROD1, MACROD2, MAMDC2, MAOA, MAOB, MAPDA, MAPK1, MARS1, MARS2, MAT1A, MAT2A, MAT2B, MBD4, MBOAT1, MBOAT2, MCCC1, MCCC2, MCEE, MDH1, MDH2, ME1,
MECP2, MGST1, MGST2, MGST3, MLYCD, MMAA, MMAB, MMACHC, MMADHC, MME, MMP7, MMUT, MOCOS, MOCS1, MOCS2, MOCS3, MPG, MPST, MRI1, MRPS26, MSH2, MSRA, MT-ATP6, MT-ATP8, MT-CO1,
MTAP, MTHFD1, MTHFD1L, MTHFD2, MTHFD2L, MTHFR, MTO1, MTPN, MTR, MTRR, MUTYH, NADK, NADK2, NADSYN1, NAGA, NAGLU, NAGS, NAMPT, NAPRT, NARS1, NARS2, NAT8, NAT8B, NAXD, NAXE,
NCAN, NCSTN, NDNF, NDST1, NDST2, NDST3, NDST4, NDUFS1, NEU1, NEU2, NEU3, NEU4, NFE2L1, NFS1, NGF, NIF3L1, NIPSNAP2, NIT2, NME1, NME3, NME4, NME5, NME6, NME7, NME8,
NME9, NMNAT1, NMNAT2, NMNAT3, NMRK1, NMRK2, NOS1, NOS2, NOS3, NOX1, NOX4, NOXRED1, NPPA, NPPB, NPPC, NPR1, NPR2, NR4A2, NSF, NSMAF, NT5C, NT5C1A, NT5C2, NT5C3A, NT5E,
NT5M, NTHL1, NUDT1, NUDT12, NUDT15, NUDT16, NUDT18, NUDT7, NUDT9, OARD1, OAT, OAZ1, OAZ2, OAZ3, OCLN, ODC1, OGA, OGDH, OGG1, OGN, OMD, OPLAH, ORMDL1, ORMDL2, ORMDL3,
OSGEP, OSGEPL1, OTC, OVGP1, P2RX1, P2RX7, P4HA1, P4HA2, P4HB, PADI1, PADI2, PADI3, PADI4, PADI6, PAFAH1B1, PAH, PAICS, PAM, PANK1, PANK2, PANK3, PANK4, PAOX, PAPSS1, PAPSS2,
PARS2, PC, PCBD1, PCBD2, PCCA, PCCB, PCK2, PCSK1, PCSK1N, PCSK2, PCSK5, PCSK6, PCSK7, PCYOX1, PCYOX1L, PCYT1A, PCYT1B, PDE10A, PDE11A, PDE1A, PDE1B, PDE2A, PDE3A, PDE3B, PDE4A,
PDE4B, PDE4C, PDE4D, PDE5A, PDE6A, PDE6B, PDE7A, PDE7B, PDE8A, PDE8B, PDGFRB, PDXK, PDXP, PDZD11, PEMT, PEPD, PFAS, PGD, PGLS, PGLYRP1, PGLYRP2, PGLYRP3, PGLYRP4, PHGDH, PHOSPHO1,
PIM1, PIPOX, PKLR, PLA1A, PLA2G10, PLA2G12A, PLA2G15, PLA2G1B, PLA2G2A, PLA2G2D, PLA2G2E, PLA2G2F, PLA2G3, PLA2G4A, PLA2G4C, PLA2G4D, PLA2G4E, PLA2G4F, PLA2G5, PLA2G6, PLAAT3, PLB1, PLBD1, PLOD1, PLPBP,
PLPP1, PLPP2, PLPP3, PLSCR1, PNKD, PNMT, PNP, PNPLA6, PNPLA8, PNPO, POMC, PON1, PPA1, PPA2, PPAT, PPCDC, PPCS, PPM1L, PPOX, PPP2CA, PPP2R1A, PPT1, PRDX4, PRELP, PRG3,
PRKAG2, PRKD1, PRKN, PRODH, PRODH2, PRPS1, PRPS2, PRSS1, PRSS3, PRTFDC1, PSAP, PSAPL1, PSAT1, PSEN1, PSEN2, PSPH, PTDSS1, PTDSS2, PTGDR, PTGIS, PTGS2, PTH, PTHLH, PTS, PXYLP1,
PYCR1, PYCR2, PYCR3, QARS, QDPR, QPRT, QRSL1, QTRT1, QTRT2, RAMP2, RARS1, RARS2, REN, RFK, RNF180, RNLS, RORA, RP2, RPE, RPEL1, RPIA, RRM1, RSAD1, SAMD8, SAMHD1,
SARS1, SARS2, SAT1, SAT2, SCG5, SCLY, SDC1, SDC2, SDC3, SDC4, SDS, SDSL, SEC11A, SEC11C, SEPHS2, SERINC1, SERINC2, SERINC3, SERINC5, SFTPB, SGMS1, SGMS2, SGPL1, SGPP1, SGPP2,
SGSH, SHMT1, SHMT2, SIRT4, SLC11A2, SLC16A9, SLC17A1, SLC17A3, SLC19A1, SLC19A2, SLC19A3, SLC1A3, SLC22A11, SLC22A12, SLC25A10, SLC25A13, SLC25A15, SLC25A16, SLC25A2, SLC25A21, SLC25A25, SLC25A32, SLC25A38, SLC25A39, SLC26A1,
SLC26A2, SLC27A1, SLC2A9, SLC34A1, SLC35B2, SLC35B3, SLC35D1, SLC35D2, SLC3A1, SLC44A1, SLC44A2, SLC44A3, SLC44A4, SLC44A5, SLC46A1, SLC52A3, SLC5A6, SLC6A14, SLC6A3, SLC6A6, SLC6A8, SLC7A2, SLC7A4, SLC7A5, SLC7A6,
SLC7A7, SLC7A8, SLC9A1, SMOX, SMPD1, SMPD2, SMPD3, SMPD4, SMPDL3A, SMPDL3B, SMS, SMUG1, SNCA, SNCAIP, SNCB, SOD1, SOD2, SPACA3, SPCS1, SPCS2, SPCS3, SPHK1, SPHK2, SPNS2, SPOCK2,
SPOCK3, SPR, SPTA1, SPTB, SPTLC1, SPTLC2, SPTLC3, SPTSSA, SPTSSB, SQOR, SRM, SRR, ST3GAL1, ST3GAL2, ST3GAL3, ST3GAL4, ST3GAL5, ST3GAL6, ST6GALNAC3, ST6GALNAC5, ST6GALNAC6, ST8SIA1, ST8SIA2, ST8SIA3, ST8SIA4,
ST8SIA5, ST8SIA6, STAB2, STAT5A, STAT5B, STOML2, STS, SUCLA2, SULT1A1, SULT1A2, SULT1B1, SULT1C2, SULT1C4, SULT1E1, SULT2A1, SULT2B1, SULT4A1, SUMF1, SUOX, SURF1, TAAR1, TALDO1, TAPBP, TARS1, TARS2,
TARS3, TAT, TBPL1, TCIRG1, TCN1, TCN2, TDG, TDO2, TEFM, TET2, TEX2, TGFB1, TGFB2, TH, THNSL1, THNSL2, THOP1, THTPA, TK1, TK2, TKT, TKTL1, TLCD3B, TMEM14C, TNFRSF1A,
TP53I3, TP53RK, TPH1, TPH2, TPI1, TPK1, TPP1, TRH, TRMT61B, TSHB, TSPO, TST, TYMP, TYMS, TYR, TYW5, UCK1, UCK2, UCKL1, UCN2, UGCG, UGDH, UGT1A1, UGT1A4, UGT8,
UMPS, UNC13A, UNG, UPB1, UPP1, UPP2, UPRT, UQCRB, UQCRC1, UQCRC2, UQCRH, URAD, UROC1, UROD, UROS, UST, VAPA, VAPB, VARS1, VARS2, VCAM1, VCAN, VNN1, VNN2, VPS9D1,
WARS1, WARS2, XDH, XPNPEP1, XYLT1, XYLT2, YARS1, YARS2
